microRNA set: leukocyte migration involved in inflammatory response (GO:0002523)
Species: Homo sapiens
Database: miEAA, GO Annotations indirect mature

microRNAs (88):
- hsa-miR-3666
- hsa-miR-627-3p
- hsa-miR-6791-5p
- hsa-miR-8082
- hsa-miR-504-3p
- hsa-miR-122-5p
- hsa-miR-335-5p
- hsa-miR-4770
- hsa-miR-3124-3p
- hsa-miR-4308
- hsa-miR-4252
- hsa-miR-605-5p
- hsa-miR-518a-3p
- hsa-miR-4749-3p
- hsa-miR-130a-3p
- hsa-miR-24-3p
- hsa-miR-4315
- hsa-miR-4292
- hsa-miR-150-3p
- hsa-miR-2681-3p
- hsa-miR-4679
- hsa-miR-4790-5p
- hsa-miR-564
- hsa-miR-1180-3p
- hsa-miR-3198
- hsa-miR-129-5p
- hsa-miR-4539
- hsa-miR-31-5p
- hsa-miR-1204
- hsa-miR-588
- hsa-miR-196a-5p
- hsa-miR-4638-5p
- hsa-miR-4742-3p
- hsa-miR-26b-5p
- hsa-miR-4309
- hsa-miR-3686
- hsa-miR-17-3p
- hsa-miR-5579-3p
- hsa-miR-4295
- hsa-miR-132-5p
- hsa-miR-8055
- hsa-miR-500b-3p
- hsa-miR-6088
- hsa-miR-6879-3p
- hsa-miR-4652-3p
- hsa-miR-4534
- hsa-miR-3065-5p
- hsa-miR-5093
- hsa-miR-490-5p
- hsa-miR-6806-3p
- hsa-miR-4708-5p
- hsa-miR-8079
- hsa-miR-5197-5p
- hsa-miR-630
- hsa-miR-183-5p
- hsa-miR-6514-5p
- hsa-miR-3135b
- hsa-miR-7152-3p
- hsa-miR-155-5p
- hsa-miR-130b-3p
- hsa-miR-7843-3p
- hsa-miR-3928-5p
- hsa-miR-4430
- hsa-miR-150-5p
- hsa-miR-1256
- hsa-miR-4743-3p
- hsa-miR-4294
- hsa-miR-301a-3p
- hsa-miR-143-3p
- hsa-miR-1289
- hsa-miR-4701-5p
- hsa-miR-17-5p
- hsa-miR-222-3p
- hsa-miR-1307-3p
- hsa-miR-301b-3p
- hsa-miR-127-5p
- hsa-miR-1245a
- hsa-miR-454-3p
- hsa-miR-3652
- hsa-miR-3688-3p
- hsa-miR-640
- hsa-miR-27b-3p
- hsa-miR-106a-3p
- hsa-miR-221-3p
- hsa-miR-4635
- hsa-miR-19a-3p
- hsa-miR-125b-5p
- hsa-miR-98-5p
